optic atrophy 14
Homo sapiens, GenCC gene-disease validity submissions

Identifier: MONDO:0957824

Genes (1):
- MIEF1 (mitochondrial elongation factor 1): limited (autosomal dominant, Ambry Genetics); limited (autosomal dominant, PanelApp Australia) PMID:33632269
